Organism: Sus scrofa
Source: Gene Ontology annotations
Aspect: biological process
Evidence codes: IBA biological aspect of ancestor; IEA electronic annotation

Genes annotated directly (1):
- NAT10 (N-acetyltransferase 10): involved in, IEA; IBA

GO term: rRNA acetylation involved in maturation of SSU-rRNA
Any rRNA acetylation that is involved in maturation of SSU-rRNA.
Identifier: GO:1904812
Synonyms: rRNA acetylation involved in SSU-rRNA maturation
Parent terms: is a rRNA acetylation; part of maturation of SSU-rRNA
